ion channel inhibitor activity
Canis lupus familiaris, Gene Ontology annotations

Binds to and stops, prevents, or reduces the activity of an ion channel.

Identifier: GO:0008200
Parent terms: is a channel inhibitor activity; is a ion channel regulator activity
Child terms with annotated genes: calcium channel inhibitor activity (5); chloride channel inhibitor activity (2); potassium channel inhibitor activity (7); sodium channel inhibitor activity (4)
Aspect: molecular function
Evidence codes: IBA biological aspect of ancestor; IEA electronic annotation

Genes annotated directly (5):
- LAMP1 (lysosomal associated membrane protein 1): enables, IEA
- STOM (stomatin): enables, IBA; IEA
- STOML3 (stomatin like 3): enables, IBA
- TMC7 (transmembrane channel like 7): enables, IEA
- WNK4 (WNK lysine deficient protein kinase 4): enables, IEA

Further genes annotated to more specific terms (15):
- ANO9 (anoctamin 9)
- CAV1 (caveolin 1)
- CFTR (CF transmembrane conductance regulator)
- ENSA (endosulfine alpha)
- FKBP1B (FKBP prolyl isomerase 1B)
- MCUB (mitochondrial calcium uniporter dominant negative subunit beta)
- MICU1 (mitochondrial calcium uptake 1)
- NEDD4 (NEDD4 E3 ubiquitin protein ligase)
- NEDD4L (NEDD4 like E3 ubiquitin protein ligase)
- PHPT1 (phosphohistidine phosphatase 1)
- SCN1B (sodium voltage-gated channel beta subunit 1)
- SCN3B (sodium voltage-gated channel beta subunit 3)
- SLC30A1 (solute carrier family 30 member 1)
- WNK1 (WNK lysine deficient protein kinase 1)
- WNK2 (WNK lysine deficient protein kinase 2)
